Diabetic Retinopathy
Homo sapiens, DisGeNET, all sources

UMLS: C0011884
Class: Disease or Syndrome

Score 0.3 or more (16):
ICAM1, AGT, CASP3, THBS1, VEGFA, SIRT1, PON1, AGTR1, CRP, SOD1, AGER, AKR1B1, GAD2, NOS3, SERPINF1, CCL2

Score 0.1 to 0.3 (64):
- HIF1A (hypoxia inducible factor 1 subunit alpha)
- PGF (placental growth factor)
- NFE2L2 (NFE2 like bZIP transcription factor 2)
- ANGPT2 (angiopoietin 2)
- EDN1 (endothelin 1)
- BDNF (brain derived neurotrophic factor)
- CAT (catalase)
- CCN2 (cellular communication network factor 2)
- FGF2 (fibroblast growth factor 2)
- INS (insulin)
- FLT1 (fms related receptor tyrosine kinase 1)
- CLDN1 (claudin 1)
- PPARGC1A (PPARG coactivator 1 alpha)
- OCLN (occludin)
- SERPINA3 (serpin family A member 3)
- CD59 (CD59 molecule (CD59 blood group))
- GAPDH (glyceraldehyde-3-phosphate dehydrogenase)
- MFN2 (mitofusin 2)
- NUTF2 (nuclear transport factor 2)
- KDM1A (lysine demethylase 1A)
- AQP4 (aquaporin 4)
- BDKRB1 (bradykinin receptor B1)
- BDKRB2 (bradykinin receptor B2)
- CYBA (cytochrome b-245 alpha chain)
- EP300 (EP300 lysine acetyltransferase)
- FUCA1 (alpha-L-fucosidase 1)
- HRAS (HRas proto-oncogene, GTPase)
- IGF1R (insulin like growth factor 1 receptor)
- ITGA4 (integrin subunit alpha 4)
- KCNJ10 (potassium inwardly rectifying channel subfamily J member 10)
- NOS1 (nitric oxide synthase 1)
- NPR3 (natriuretic peptide receptor 3)
- VTN (vitronectin)
- KEAP1 (kelch like ECH associated protein 1)
- TIMM44 (translocase of inner mitochondrial membrane 44)
- NOX4 (NADPH oxidase 4)
- ARHGAP22 (Rho GTPase activating protein 22)
- PLXDC2 (plexin domain containing 2)
- MYSM1 (Myb like, SWIRM and MPN domains 1)
- HS6ST3 (heparan sulfate 6-O-sulfotransferase 3)
- ALB (albumin)
- ACE (angiotensin I converting enzyme)
- EPO (erythropoietin)
- IGF1 (insulin like growth factor 1)
- IL1B (interleukin 1 beta)
- IL6 (interleukin 6)
- LMO7 (LIM domain 7)
- MAN2A1 (mannosidase alpha class 2A member 1)
- MMP9 (matrix metallopeptidase 9)
- MTHFR (methylenetetrahydrofolate reductase)
- SERPINE1 (serpin family E member 1)
- POLA1 (DNA polymerase alpha 1, catalytic subunit)
- PLXNA2 (plexin A2)
- PPARG (peroxisome proliferator activated receptor gamma)
- TNF (tumor necrosis factor)
- UCHL3 (ubiquitin C-terminal hydrolase L3)
- TBC1D4 (TBC1 domain family member 4)
- RBFOX1 (RNA binding fox-1 homolog 1)
- NLRP3 (NLR family pyrin domain containing 3)
- KIAA0825 (KIAA0825)
- LINC02774 (long independently transcribed non-coding RNA 2774)
- LMO7-AS1 (LMO7 antisense RNA 1)
- LINC01611 (long independently transcribed non-coding RNA 1611)
- LINC02196 (long independently transcribed non-coding RNA 2196)

Score below 0.1, mostly text-mined (564):
KDR, PPARA, REN, MALAT1, SOD2, TXNIP, GLP1R, IL10, MOK, TLR4, EHMT1, AKT1, DECR1, GCG, TGFB1, TTR, UCP2, ADIPOQ, AKR1A1, MIR126, FN1, GABPA, GFAP, GFER, LOX,
PIK3CA, PIK3CB, PIK3CD, PIK3CG, MAPK3, SLC2A1, VDR, KMT2D, ROBO4, ZGLP1, ALOX15, CD34, HMGB1, HP, ITGA2, LGALS1, MMP2, RBP4, RHO, SORD, SST, TCF7L2, TXN, VCAM1, RCBTB1,
PNPLA2, GOLGA6A, MIR200B, MIAT, PARP1, AIF1, APOA1, APOE, CYBB, DPP4, EGFR, GH1, GSTT1, IL17A, KNG1, LTA, NFKB1, P2RX7, PRKCB, MAPK1, PRL, PSMD9, PTX3, RAC1, RENBP,
RPE, SP1, STAT3, TEK, VEGFC, POSTN, LILRB1, STK38, IL17D, HEMGN, MEG3, MYDGF, SUCNR1, IL27, MIR15A, MIR21, MIR29A, ADCYAP1, ALDH2, BCL2, CASP1, CD36, CD40, CHN2, CNR1,
CORT, CLDN7, CTNNB1, CTSD, ENG, EPHB2, FOXO1, GHRH, GJA1, GSTM1, CFH, HFE, HMGA1, HOXB3, TNC, IGFBP3, CCN1, IL1A, IL4, IL18, CXCL10, INSR, IRS1, KCNJ11, KLKB1,
LCN1, LPA, LRP6, MBL2, NGF, NME2, NOS2, NPY, PDGFRB, PECAM1, PLG, PRKCA, PRKCZ, PTGS2, RBP3, RELA, ROS1, SELE, SELP, SLC5A2, SMPD1, SPARC, SYT1, HNF1A, TIMP3,
TLR2, UCP1, CXCR4, NRP1, APLN, LIPG, NTN1, TNFSF15, HDAC6, ATP6AP2, KCNQ1OT1, CAPN10, SIRT3, POU2F3, FGF21, ANGPTL3, SCG3, RMC1, ANGPTL4, GP6, MZB1, SIRT6, ADA2, CTNNBL1, ACE2,
SRR, GORASP1, WNK1, SLC19A3, MAP1LC3B, OPN4, PRRT2, LRG1, CLDN19, HCAR2, MIR145, MIR146A, MIR150, MIR15B, MIR29B1, MIR29B2, MIR30B, MIR133B, MIR383, MIR20B, NME1-NME2, ACR, ACP1, ADRB3, JAG1,
AHSG, ANG, ANGPT1, ANPEP, ANXA2, APOB, ARF6, ATF4, ATM, AVP, BAX, CFB, BMP4, BSG, SERPING1, C3, C5AR1, VPS51, CA1, CASP8, RUNX2, CD14, CD40LG, CD74, CDH5,
CDH13, CCR5, CNTF, COL11A2, COMP, MAP3K8, ATF2, CRK, CRX, MAPK14, CST3, CTSH, CYP2C19, SARDH, DSPP, DUSP1, EGF, ELANE, ELAVL2, ELK3, EPHB1, ERBB3, ERCC1, ERCC4, F2,
FAAH, FABP4, PTK2B, FGF3, FGF13, FLT4, FOS, FOSB, GAD1, GCK, GDNF, GGT1, GH2, GIP, GCLC, GLI1, GLO1, GLUL, GNAT1, GPX4, GRB2, GRIK2, NR3C1, GRM5, GSR,
GSTP1, GUCA1A, H1-2, HGF, HHEX, HK2, HLA-A, HLA-DQB1, HNF4A, HSPA5, HSPB1, HSPB2, ID2, IDE, IDUA, IFNG, IGL, IKBKB, IL1RN, CXCL8, ITGB3, JUN, JUNB, JUND, KCNQ1,
KLK1, KIF11, AFF3, LGALS3, LRP1, MEFV, MME, MMP3, MMP10, MT-CO2, NF1, NFKBIA, NGFR, NID1, NOTCH2, NOVA1, PNP, NT5E, NUCB2, NVL, OGG1, TNFRSF11B, PEBP1, SERPINB2, PCSK2,
ABCB1, SERPINA1, PLAU, PON2, PPARD, SRGN, PRKAA1, PRKAA2, PRKAB1, PRKCD, MAPK7, MAPK13, PRNP, HTRA1, PTEN, PTN, PTPN1, RAF1, RARRES2, RDH5, RNASE3, ROCK1, RPGR, RPE65, RPS19,
RS1, RXRG, S100A12, CCL3, CCL8, CCL15, CCL21, CX3CL1, SDC1, CXCL12, SDHB, SELL, SHBG, ST3GAL4, SLC6A2, SLC12A3, SOD3, SPP1, SULT1A1, TIMP1, TLE1, TM7SF2, TRPC1, PHLDA2, TYRP1,
UBE2I, SUMO1, UMOD, UPP1, VAV2, VIM, VIP, VLDLR, VPREB1, VWF, XBP1, CNBP, SLMAP, ST8SIA4, PLA2G7, AIMP2, HMGA2, OGT, API5, AOC3, B4GALT2, CTSF, FGF16, PROM1, TSC22D1,
PER2, HSPB3, SELENBP1, SOCS3, XPR1, KL, GRAP2, ABCG2, ROCK2, TBPL1, VPS26A, CLOCK, HDAC9, AKT3, SIGMAR1, SEMA3A, RAPGEF3, YAP1, CARM1, TXNRD2, AHSA1, NFAT5, NES, ARPP21, HPSE,
UTS2, SDS, RBPMS, SCAF8, NLRP1, MMRN1, ATF6, ADNP, SIRT5, SIRT4, TARDBP, HEY1, ATP6V0A2, CASP14, IL17RA, TXN2, RNF19A, POLDIP2, FBXO8, PABPC1, NOX1, INTU, IGHD1-14, REM1, RGCC,
NOX3, MBL3P, TVP23B, RMDN1, ING4, TUBD1, TLR7, ISYNA1, EMCN, TLR9, SMOX, CPVL, CCHCR1, CDKAL1, ENOX1, RMDN3, FBXW7, TMEM63B, STAP2, SYBU, MCTP2, ADCY10, ANGPTL8, MYO5C, SLC50A1,
FAM20C, AKR1B10, CCNL1, PLXDC1, TRPV4, PRDM16, VSIR, FBRS, MRPL14, PINK1, RTN4R, ARMC9, SCUBE1, COL18A1, COLEC12, PLVAP, SESN2, TAS1R3, ZNRF1, IGSF21, SNHG7, GORAB, AZIN2, UCN3, C1QTNF3,
KLHDC7A, ACVR1C, PPARGC1B, MAGEC3, UPRT, ROMO1, GPBAR1, RMDN2, CNKSR3, TMEM217, H19, OR10A4, C1QTNF9, GADL1, MALRD1, ENHO, SUMO4, ARMS2, HES5, LEKR1, LIN28B, FENDRR, MIR122, MIR144, MIR148A,
MIR152, MIR155, MIR17, MIR183, MIR192, MIR195, MIR203A, MIR204, MIR211, MIR217, MIR219A1, MIR221, MIR223, MIR23B, MIR27A, MIR27B, MIR28, MIR30A, MIR320A, MIR93, MIR377, MIR384, MIR451A, MIR146B, MIR411,
MIR449B, MIR590, CCR2, CDKN2B-AS1, HOTAIR, MIR543, FOXO6, MIR1470, MIR2116, HOTTIP, MIR3197, BANCR, RN7SL263P, MTCO2P12
